carotenoid dioxygenase activity
Drosophila melanogaster, Gene Ontology annotations

Catalysis of the oxidative cleavage of carotenoids.

Identifier: GO:0010436
Parent terms: is a oxidoreductase activity, acting on single donors with incorporation of molecular oxygen, incorporation of two atoms of oxygen
Child terms with annotated genes: carotenoid isomerooxygenase activity (1)
Aspect: molecular function
Evidence codes: IBA biological aspect of ancestor

Genes annotated directly (1):
- ninaB (neither inactivation nor afterpotential B): enables, IBA
